Transcription factor: ZNF830 (zinc finger protein 830)
Species: Homo sapiens
Database: ChEA3 tissue library, brain
Content: genes co-expressed with the factor in samples of this tissue

Co-expressed genes (300):
CTB-63M22.1, RPS13, RPS2, ZNF90, RANBP1, GATC, RPS21, SOX3, PTMA, EIF3CL, RPS8, RAN, SNRPD1, RP11-864N7.2, SRSF7, TMA7, SNRPF, ANP32B, SNRPD3, RPS25, RPS6, CIAO2A, RPL36, SSB, ACKR3,
RPL5, RPL10, AC016739.2, RP11-452G18.2, RPL11, RPL35, RP11-621K7.1, TOMM5, NACA, RP11-691N7.6, HNRNPD, SNRPC, RPSA, RP11-36C20.1, RPL23, RPL7A, AC090498.1, NACA4P, RPL17-C18orf32, RPS10, RPS28, TRIM71, EIF3H, RPL23A, RPL5P29,
SELENOH, LSM4, ANAPC11, RPL13, LYAR, RBM3, CWC15, PDCD5, RPL10A, AC018738.2, EIF3K, CENPV, AC006326.3, LRRC75A, EEF1B2, TOMM6, RP11-234N17.1, RPL6, ZNF738, FBL, RPL30, BTF3, AC006386.1, AC012005.1, HMGB2,
RACK1, RPS3, HNRNPAB, IGDCC3, HMGN3, RPS29, ATP5F1E, RPL38, SRP14, LSM6, NASP, IRX3, RPL12P38, RPL35A, RPL13A, RPL36A, AC010970.2, RPLP0P2, ATP5F1AP2, RPL12, SNRPG, ATF4P1, ATF4P2, EIF3L, MAD2L1,
SUMO2, EXOSC3, RPL36AL, RPS23, RPL22, RPS26, CTD-2200P10.3, DNAJC19P3, RP1-197J16.2, RP11-567B20.1, KHDRBS1, AC127391.3, RP13-34L8.8, B4GALNT2P1, RP5-964H19.4, AC005794.1, SNRPGP7, USP9YP17, TRIM60P10Y, TRAPPC2P5, GS1-388B5.8, RP11-557C9.3, RP11-17E15.1, RP11-313I2.8, RP11-468N14.8,
RPL22P5, TRAPPC2P7, RP11-468N14.1, HPRT1P3, LA16C-60G3.5, RP11-536C10.2, OR5J7P, IGHVII-67-1, RP11-586K12.5, CH17-184J24.3, CH17-184J24.4, CH17-220P3.1, CH17-220P3.2, CH17-220P3.3, RP11-552E4.4, IGKV2-36, RP11-429G17.2, TRBJ2-1, GU182360.3, IGHD2OR15-2A, IGHD2OR15-2B, AC005042.1, AC006499.9, AC008622.1, AC010518.2,
AC011380.1, AC012363.1, AC016734.1, AC022210.1, AC026449.1, AC055866.1, AC063956.1, AC063956.2, AC069499.1, AC073130.2, AC098784.1, AC104581.1, AC105009.1, AL135842.1, AL138751.1, AL158839.1, AL162426.1, AL356135.1, AP001888.1, CH17-184J24.5, CR759815.1, CR847794.1, CT476828.15, CT476828.7, CT476828.8,
GU182339.12, GU182339.6, GU182343.5, GU182347.12, GU182352.6, GU182354.3, GU182354.5, GU182358.3, IGHD1-1, IGHD1-14, IGHD1-20, IGHD1-26, IGHD1-7, IGHD1OR15-1A, IGHD1OR15-1B, IGHD2-15, IGHD2-2, IGHD2-21, IGHD2-8, IGHD3-16, IGHD3-22, IGHD3-3, IGHD3-9, IGHD4-11, IGHD4-17,
IGHD4-23, IGHD4-4, IGHD4OR15-4A, IGHD4OR15-4B, IGHD5-12, IGHD5-18, IGHD5-24, IGHD5-5, IGHD5OR15-5A, IGHD5OR15-5B, IGHD6-13, IGHD6-19, IGHD6-25, IGHD6-6, IGHD7-27, IGHVIII-22-2, MICG, NMTRS-TGA3-1, RP1-66C13.2, RP11-145M9.2, RP11-157B13.10, RP11-324E6.8, RP11-467N20.8, RP4-655C5.7, RP6-166C19.18,
RP6-166C19.23, TEX28P1, TEX28P2, TRBD1, TRDD1, TRDD2, TRDD3, USP9YP24, VN1R105P, WI2-1043J20.1, XXBAC-BCX105G6.11, ZNF736P12Y, GU182353.5, GU182355.5, IGHJ1P, IGLV3-30, KRT18P53, RP11-1437A8.2, RPL37P21, ELOCP12, ELOCP6, RP11-395E19.5, AC018902.1, RP11-586K12.7, TSPY16P,
AL049872.1, MTND1P1, RP11-453N3.7, AC007322.5, IGKV2-4, RP11-651H2.1, TSPY21P, RP5-1004I9.2, TSPY18P, TSPY19P, IGLJ4, REXO1L9P, ELOCP35, RP11-564H18.1, RP11-275O4.4, RP11-284H12.1, RP11-443C10.3, RP11-468N14.3, RP5-1021I20.7, RP11-536C10.15, AF196972.10, RP11-434J24.3, AC009121.1, CTD-3216D2.4, FABP5P13,
IGHV3-65, IGHV1-14, IGHVIII-26-1, IGHJ3P, RP3-433G13.1, RP6-166C19.17, RP6-166C19.20, RFPL4AP7, PNPLA4P1, RP11-390C19.1, AC015818.6, RP11-147B8.3, RP11-163I18.2, ZYXP1, RP11-373F14.1, MTND2P3, RP11-485B17.3, IGLVVI-22-1, AC078974.2, RP11-790L1.3, RP11-726G23.6, IGKV3-31, GU182338.2, MRPS17P3, RPL7AP13
